# T cell anergy (GO:0002870)

Organism: Mus musculus
Source: miEAA, GO Annotations indirect mature

microRNAs (8):
mmu-miR-27b-3p, mmu-miR-1894-3p, mmu-miR-223-3p, mmu-miR-27a-3p, mmu-miR-301b-3p, mmu-miR-19b-3p, mmu-miR-210-3p, mmu-miR-673-5p
